Organism: Saccharomyces cerevisiae S288C
Source: Gene Ontology annotations
Aspect: biological process
Evidence codes: IBA biological aspect of ancestor; IDA direct assay; IEA electronic annotation; IGI genetic interaction; IMP mutant phenotype; IPI physical interaction

Genes annotated directly (19):
- ACT1 (actin): involved in, IMP PMID:8978821
- CLA4 (serine/threonine protein kinase CLA4): involved in, IGI with VAC17 PMID:19218422; IMP PMID:19218422
- FRK1 (protein kinase FRK1): acts upstream of or within, IGI with KIN4 PMID:37509134 | involved in, IEA
- KIN4 (putative serine/threonine protein kinase KIN4): acts upstream of or within, IGI with FRK1 PMID:37509134 | involved in, IEA
- MYO2 (myosin 2): involved in, IDA PMID:12594460; IGI with VAC17 PMID:12594460; IPI with VAC17 PMID:12594460; IMP PMID:8978821
- PEP12 (SNAP receptor PEP12): involved in, IMP PMID:1493335
- PEP7 (phosphatidylinositol-3-phosphate binding protein): involved in, IMP PMID:1493335
- STE20 (mitogen-activated protein kinase kinase kinase kinase STE20): involved in, IGI with VAC17 PMID:19218422; IMP PMID:19218422
- TRX1 (thioredoxin TRX1): involved in, IMP PMID:8603912; IMP PMID:9015301; IEA
- TRX2 (thioredoxin TRX2): involved in, IMP PMID:8603912; IMP PMID:9015301; IEA
- VAC17 (Vac17p): involved in, IDA PMID:12594460; IGI with MYO2 PMID:12594460; IMP PMID:12594460; IPI with VAC8 PMID:12594460; 2 more
- VAC7 (Vac7p): involved in, IBA
- VAC8 (protein anchor VAC8): involved in, IMP PMID:10888680; IDA PMID:12594460; IMP PMID:16301533; IMP PMID:8885233; 1 more
- VPS15 (ubiquitin-binding serine/threonine protein kinase VPS15): involved in, IMP PMID:1493335
- VPS21 (Rab family GTPase VPS21): involved in, IMP PMID:1493335
- VPS3 (CORVET complex subunit VPS3): involved in, IMP PMID:1493335
- VPS45 (Vps45p): involved in, IMP PMID:1493335
- VPS9 (guanine nucleotide exchange factor VPS9): involved in, IMP PMID:1493335
- YPT7 (Rab family GTPase YPT7): involved in, IDA PMID:7489715

Complexes and other annotated entities (1):
- MYO2-VAC17-VAC8 transport complex: involved in, IDA PMID:12594460

GO term: vacuole inheritance
The distribution of vacuoles into daughter cells after mitosis or meiosis, mediated by interactions between vacuoles and the cytoskeleton.
Identifier: GO:0000011
Parent terms: is a vacuole organization; is a organelle inheritance
